GO term: maturation of SSU-rRNA
Species: Danio rerio
Database: Gene Ontology annotations
Description: Any process involved in the maturation of a precursor Small SubUnit (SSU) ribosomal RNA (rRNA) molecule into a mature SSU-rRNA molecule.
Identifier: GO:0030490
Synonyms: SSU-rRNA maturation
Parent terms: is a rRNA processing; part of ribosomal small subunit biogenesis
Child terms with annotated genes: maturation of SSU-rRNA from tricistronic rRNA transcript (SSU-rRNA, 5.8S rRNA, LSU-rRNA) (17)
Aspect: biological process
Evidence codes: IBA biological aspect of ancestor; IEA electronic annotation; ISS sequence or structural similarity

Genes annotated directly (2):
- ddx52 (DExD-box helicase 52): involved in, IEA; IBA
- nol11 (nucleolar protein 11): involved in, IEA; ISS; IBA

Genes annotated directly: involved in, IBA (4):
- lsm6 (LSM6 homolog, U6 small nuclear RNA and mRNA degradation associated)
- nob1 (NIN1 (RPN12) binding protein 1 homolog)
- riok2 (RIO kinase 2 (yeast))
- rps28 (ribosomal protein S28)

Further genes annotated to more specific terms (17):
ngdn utp23 nol10 aatf bms1 utp25 rrp36 heatr1 tsr1 rps21 pdcd11 rrp9 noc4l kri1 tsr2 fbxw11a dcaf13
